Modoc virus non-structural protein 5
Homo sapiens, Enrichr library Virus-Host PPI P-HIPSTer 2020

Set type: human proteins that interact, or are predicted to interact, with a virus or viral protein
Resource: http://phipster.org/

Genes (12):
- GRB2 (growth factor receptor bound protein 2)
- STAT1 (signal transducer and activator of transcription 1)
- YWHAH (tyrosine 3-monooxygenase/tryptophan 5-monooxygenase activation protein eta)
- YWHAG (tyrosine 3-monooxygenase/tryptophan 5-monooxygenase activation protein gamma)
- BRCA1 (BRCA1 DNA repair associated)
- YWHAE (tyrosine 3-monooxygenase/tryptophan 5-monooxygenase activation protein epsilon)
- PFAS (phosphoribosylformylglycinamidine synthase)
- YWHAB (tyrosine 3-monooxygenase/tryptophan 5-monooxygenase activation protein beta)
- YWHAZ (tyrosine 3-monooxygenase/tryptophan 5-monooxygenase activation protein zeta)
- SFN (stratifin)
- YWHAQ (tyrosine 3-monooxygenase/tryptophan 5-monooxygenase activation protein theta)
- ATM (ATM serine/threonine kinase)
